regulation of dendrite development (GO:0050773)
Drosophila melanogaster, FlyEnrichr library GO Biological Process GeneRIF

Set type: genes linked to the term through PubMed papers that mention both

Genes (18):
beat-Ia, net, Dscam1, chinmo, Galphaq, stan, mnb, Eph, Sidpn, Nmnat, EcR, kn, shep, Sema1a, Khc, fra, mir-9a, ct
